Gene set: Monkeypox virus uracil-DNA glycosylase
Species: Homo sapiens
Database: Enrichr library Virus-Host PPI P-HIPSTer 2020
Set type: human proteins that interact, or are predicted to interact, with a virus or viral protein
Resource: http://phipster.org/

Genes (24):
- ATM (ATM serine/threonine kinase)
- BRCA1 (BRCA1 DNA repair associated)
- CDK2 (cyclin dependent kinase 2)
- EGFR (epidermal growth factor receptor)
- GALNT5 (polypeptide N-acetylgalactosaminyltransferase 5)
- GRB2 (growth factor receptor bound protein 2)
- HSD11B1L (hydroxysteroid 11-beta dehydrogenase 1 like)
- PAICS (phosphoribosylaminoimidazole carboxylase and phosphoribosylaminoimidazolesuccinocarboxamide synthase)
- PSMD4 (proteasome 26S subunit ubiquitin receptor, non-ATPase 4)
- RAB23 (RAB23, member RAS oncogene family)
- RAB27A (RAB27A, member RAS oncogene family)
- RAB27B (RAB27B, member RAS oncogene family)
- RALA (RAS like proto-oncogene A)
- SFN (stratifin)
- SLC26A3 (solute carrier family 26 member 3)
- SRC (SRC proto-oncogene, non-receptor tyrosine kinase)
- STAT3 (signal transducer and activator of transcription 3)
- TARS1 (threonyl-tRNA synthetase 1)
- YWHAB (tyrosine 3-monooxygenase/tryptophan 5-monooxygenase activation protein beta)
- YWHAE (tyrosine 3-monooxygenase/tryptophan 5-monooxygenase activation protein epsilon)
- YWHAG (tyrosine 3-monooxygenase/tryptophan 5-monooxygenase activation protein gamma)
- YWHAH (tyrosine 3-monooxygenase/tryptophan 5-monooxygenase activation protein eta)
- YWHAQ (tyrosine 3-monooxygenase/tryptophan 5-monooxygenase activation protein theta)
- YWHAZ (tyrosine 3-monooxygenase/tryptophan 5-monooxygenase activation protein zeta)
